# ICD10:M9

Organism: Homo sapiens
Source: DISEASES (Jensen lab), knowledge channel; confidence from 1 to 5

Genes annotated directly (1):
- COL2A1 (collagen type II alpha 1 chain): confidence 5, MedlinePlus
